Organism: Xenopus tropicalis
Source: Alliance of Genome Resources disease annotations
Evidence codes: IEA electronic annotation

Associated genes (1):
- cln3 (ceroid-lipofuscinosis, neuronal 3): implicated via orthology, IEA based on CLN3 (Hsa)

Disease: retinitis pigmentosa 101
A retinitis pigmentosa charaterized by macular edema, mild intraretinal pigment migration, and eventual widespread retinal atrophy that has material basis in compound heterozygous or homozygous mutation in the CLN3 gene on chromosome 16p12.
Identifier: DOID:0061299
Synonyms: RP101
Parent terms: is a autosomal recessive disease; is a retinitis pigmentosa
